Organism: Xenopus laevis
Source: Alliance of Genome Resources disease annotations
Evidence codes: IEA electronic annotation

Associated genes (16):
- il6.S (interleukin 6 S homeolog): marker via orthology, IEA based on IL6 (Hsa)
- nfkbia.S (NFKB inhibitor alpha S homeolog): implicated via orthology, IEA based on NFKBIA (Hsa)
- gstt1.L (glutathione S-transferase theta 1 L homeolog): implicated via orthology, IEA based on GSTT1 (Hsa)
- klhdc8b.S (kelch domain containing 8B S homeolog): implicated via orthology, IEA based on KLHDC8B (Hsa)
- sdc1.S (syndecan 1 S homeolog): marker via orthology, IEA based on SDC1 (Hsa)
- gstm1.S (glutathione S-transferase mu 1 S homeolog): implicated via orthology, IEA based on GSTM1 (Hsa)
- nfkbia.L (NFKB inhibitor alpha L homeolog): implicated via orthology, IEA based on NFKBIA (Hsa)
- sdc1.L (syndecan 1 L homeolog): marker via orthology, IEA based on SDC1 (Hsa)
- il6.L (interleukin 6 L homeolog): marker via orthology, IEA based on IL6 (Hsa)
- junb.L (jun B proto-oncogene L homeolog): marker via orthology, IEA based on JUNB (Hsa)
- junb.S (jun B proto-oncogene S homeolog): marker via orthology, IEA based on JUNB (Hsa)
- il10.S (interleukin 10 S homeolog): marker via orthology, IEA based on IL10 (Hsa)
- jun.S (jun proto-oncogene S homeolog): marker via orthology, IEA based on JUN (Hsa)
- il10.L (interleukin 10 L homeolog): marker via orthology, IEA based on IL10 (Hsa)
- jun.L (jun proto-oncogene L homeolog): marker via orthology, IEA based on JUN (Hsa)
- klhdc8b.L (kelch domain containing 8B L homeolog): implicated via orthology, IEA based on KLHDC8B (Hsa)

Disease: Hodgkin's lymphoma
A lymphoma that is marked by the presence of a type of cell called the Reed-Sternberg cell.
Identifier: DOID:8567
Synonyms: CHL; HL; Hodgkin's disease; Hodgkin's sarcoma; Hodgkin disease; Hodgkin lymphoma
Parent terms: is a lymphoma
